# retrograde vesicle-mediated transport, Golgi to endoplasmic reticulum

Organism: Candidozyma auris
Source: Gene Ontology annotations
Aspect: biological process
Evidence codes: IEA electronic annotation

The directed movement of substances from the Golgi back to the endoplasmic reticulum, mediated by vesicles bearing specific protein coats such as COPI or COG.

Genes annotated directly: acts upstream of or within, IEA (5):
- B9J08_000962
- B9J08_001608
- B9J08_003469
- B9J08_004604
- CJI97_004848

Identifier: GO:0006890
Synonyms: cis-Golgi to rough endoplasmic reticulum transport; cis-Golgi to rough endoplasmic reticulum vesicle-mediated transport; cis-Golgi to rough ER transport; cis-Golgi to rough ER vesicle-mediated transport; retrograde (Golgi to ER) transport; retrograde transport, Golgi to endoplasmic reticulum
Parent terms: is a Golgi vesicle transport
